Organism: Schizosaccharomyces pombe
Source: PomBase single-locus phenotype annotations

Genes whose perturbation gives this phenotype (1):
- ync13 (Munc family exocytic/endocytic regulator Ync13): ync13delta (deletion, microscopy) PMID:41144523

Further genes annotated to more specific terms (1):
- art1 (arrestin-related substrate adaptor for RhoGEF, Art1)

Phenotype: decreased secondary cell septum thickness
A septation phenotype observed in the vegetative growth phase of the life cycle in which a cell forms a secondary septum that is thinner than normal.
Identifier: FYPO:0004651
Synonyms: decreased secondary cell septum thickness during vegetative growth; decreased secondary septum thickness; reduced secondary cell septum thickness; thin secondary septum
Parent terms: is a abnormal septum morphology during vegetative growth
Child terms with annotated genes: thin, incomplete secondary cell septum (1)
